# GOBP_RETINAL_ROD_CELL_DIFFERENTIATION

Organism: Mus musculus
Source: MSigDB 2026.2.Mm, GO biological process

retinal rod cell differentiation

Members (22):
Ahi1 Alms1 Bbs10 Bbs4 Bhlhe23 Casz1 Ccdc66 Cfh Gnat1 Gnat2 Naglu Ndp Nrl Ntrk2 Ptn Rorb Rp1 Samd11 Samd7 Sox8 Sox9 Trpm1

Exact source: GO:0060221
